# autosomal recessive spinocerebellar ataxia 2

Organism: Homo sapiens
Source: GenCC gene-disease validity submissions

Genes (1):
- PMPCA (peptidase, mitochondrial processing subunit alpha): moderate (autosomal recessive, Ambry Genetics); strong (autosomal recessive, Labcorp Genetics (formerly Invitae)) PMID:25808372 PMID:27148589; supportive (autosomal recessive, Orphanet) PMID:25808372; strong (autosomal recessive, PanelApp Australia) PMID:25808372 PMID:26657514

Identifier: MONDO:0008943
